GO term: regulation of phosphatidylinositol dephosphorylation
Species: Candida tropicalis MYA-3404
Database: Gene Ontology annotations
Description: Any process that modulates the frequency, rate or extent of the chemical reaction involving the removal of one or more phosphate groups from a phosphatidylinositol.
Identifier: GO:0060304
Synonyms: regulation of phosphoinositide dephosphorylation
Parent terms: is a regulation of dephosphorylation; is a regulation of macromolecule metabolic process; is a regulation of phospholipid metabolic process
Regulates: regulates phosphatidylinositol dephosphorylation
Aspect: biological process
Evidence codes: IEA electronic annotation

Genes annotated directly (1):
- SUR7 (Sur7p): acts upstream of or within, IEA
